microRNA set: TMEM120B
Species: Homo sapiens
Database: miEAA, miRTarBase mature

microRNAs (111):
hsa-miR-1182, hsa-miR-1228-3p, hsa-miR-1273h-5p, hsa-miR-128-3p, hsa-miR-129-5p, hsa-miR-1302, hsa-miR-143-5p, hsa-miR-149-3p, hsa-miR-194-5p, hsa-miR-1972, hsa-miR-204-3p, hsa-miR-2053, hsa-miR-215-3p, hsa-miR-216a-3p, hsa-miR-22-3p, hsa-miR-30b-3p, hsa-miR-30c-1-3p, hsa-miR-30c-2-3p, hsa-miR-30c-5p, hsa-miR-3122, hsa-miR-3149, hsa-miR-3155a, hsa-miR-3155b, hsa-miR-3160-3p, hsa-miR-3192-5p,
hsa-miR-331-3p, hsa-miR-342-3p, hsa-miR-34a-3p, hsa-miR-3681-3p, hsa-miR-3689a-3p, hsa-miR-3689b-3p, hsa-miR-3689c, hsa-miR-378g, hsa-miR-383-3p, hsa-miR-3913-5p, hsa-miR-411-5p, hsa-miR-4269, hsa-miR-4298, hsa-miR-4314, hsa-miR-4326, hsa-miR-4437, hsa-miR-4487, hsa-miR-450a-1-3p, hsa-miR-4524a-3p, hsa-miR-4524b-3p, hsa-miR-455-3p, hsa-miR-4645-5p, hsa-miR-4646-5p, hsa-miR-4650-5p, hsa-miR-4673,
hsa-miR-4674, hsa-miR-4728-5p, hsa-miR-4735-5p, hsa-miR-4738-5p, hsa-miR-4740-3p, hsa-miR-4743-3p, hsa-miR-4755-3p, hsa-miR-4767, hsa-miR-4775, hsa-miR-4778-5p, hsa-miR-4793-3p, hsa-miR-4797-5p, hsa-miR-484, hsa-miR-500b-3p, hsa-miR-508-5p, hsa-miR-510-5p, hsa-miR-5186, hsa-miR-555, hsa-miR-558, hsa-miR-5582-5p, hsa-miR-5586-3p, hsa-miR-5693, hsa-miR-590-3p, hsa-miR-592, hsa-miR-597-5p,
hsa-miR-6089, hsa-miR-619-5p, hsa-miR-6499-3p, hsa-miR-6506-5p, hsa-miR-6512-3p, hsa-miR-6513-5p, hsa-miR-6516-5p, hsa-miR-661, hsa-miR-668-3p, hsa-miR-6715b-5p, hsa-miR-6716-5p, hsa-miR-6720-5p, hsa-miR-6742-3p, hsa-miR-6758-3p, hsa-miR-6773-3p, hsa-miR-6778-3p, hsa-miR-6779-5p, hsa-miR-6780a-5p, hsa-miR-6785-5p, hsa-miR-6788-5p, hsa-miR-6799-5p, hsa-miR-6812-3p, hsa-miR-6849-3p, hsa-miR-6850-3p, hsa-miR-6861-5p,
hsa-miR-6879-3p, hsa-miR-6883-5p, hsa-miR-6888-3p, hsa-miR-6890-3p, hsa-miR-6895-5p, hsa-miR-7106-5p, hsa-miR-766-3p, hsa-miR-7703, hsa-miR-7977, hsa-miR-877-3p, hsa-miR-887-5p
